Organism: Mus musculus
Source: MSigDB 2026.2.Mm, Mammalian Phenotype Ontology

Members (122):
- Hmgb2 (high mobility group box 2)
- Alk (anaplastic lymphoma kinase)
- Tssk3 (testis-specific serine kinase 3)
- Bmi1 (Bmi1 proto-oncogene, polycomb ring finger)
- Rnf8 (ring finger protein 8)
- Fancb (Fanconi anemia, complementation group B)
- Smap2 (small ArfGAP 2)
- Nectin2 (nectin cell adhesion molecule 2)
- Fndc3a (fibronectin type III domain containing 3A)
- Sirt1 (sirtuin 1)
- Fyn (Fyn proto-oncogene, Src family tyrosine kinase)
- Siah1a (siah E3 ubiquitin protein ligase 1A)
- Tsc22d3 (TSC22 domain family, member 3)
- Spata6 (spermatogenesis associated 6)
- Cnot7 (CCR4-NOT transcription complex, subunit 7)
- Fads2 (fatty acid desaturase 2)
- Ankrd31 (ankyrin repeat domain 31)
- Lztfl1 (leucine zipper transcription factor-like 1)
- Dnmt3l (DNA methyltransferase 3-like)
- Ift56 (intraflagellar transport 56)
- Strbp (spermatid perinuclear RNA binding protein)
- Orai1 (ORAI calcium release-activated calcium modulator 1)
- Abhd5 (abhydrolase domain containing 5)
- Brip1 (BRCA1 interacting protein C-terminal helicase 1)
- Xpa (xeroderma pigmentosum, complementation group A)
- Kcnj6 (potassium inwardly-rectifying channel, subfamily J, member 6)
- Zpbp (zona pellucida binding protein)
- Knstrn (kinetochore-localized astrin/SPAG5 binding)
- Fshr (follicle stimulating hormone receptor)
- Acvr2a (activin receptor IIA)
- Ncoa2 (nuclear receptor coactivator 2)
- Rad23b (RAD23 homolog B, nucleotide excision repair protein)
- Map7 (microtubule-associated protein 7)
- Amph (amphiphysin)
- Kpna6 (karyopherin subunit alpha 6)
- Dnaja1 (DnaJ heat shock protein family (Hsp40) member A1)
- Amhr2 (anti-Mullerian hormone type 2 receptor)
- Foxa3 (forkhead box A3)
- Bsg (basigin)
- Epb41l2 (erythrocyte membrane protein band 4.1 like 2)
- Cyp19a1 (cytochrome P450, family 19, subfamily a, polypeptide 1)
- Elmo1 (engulfment and cell motility 1)
- Katnal1 (katanin p60 subunit A-like 1)
- Gba2 (glucosidase beta 2)
- Galnt3 (polypeptide N-acetylgalactosaminyltransferase 3)
- Safb2 (scaffold attachment factor B2)
- Setx (senataxin)
- Actl7b (actin-like 7b)
- Mrnip (MRN complex interacting protein)
- Tbc1d20 (TBC1 domain family, member 20)
- Lipe (lipase E, hormone sensitive type)
- Nf1 (neurofibromin 1)
- Mad2l2 (MAD2 mitotic arrest deficient-like 2)
- Arsa (arylsulfatase A)
- Tex14 (testis expressed gene 14 intercellular bridge forming factor)
- Mkrn2 (makorin, ring finger protein, 2)
- Ahr (aryl-hydrocarbon receptor)
- Mybl1 (Myb proto-oncogene like 1)
- Hmga1 (high mobility group AT-hook 1)
- Rnf138 (ring finger protein 138)
- Adra1b (adrenergic receptor, alpha 1b)
- Ar (androgen receptor)
- Tex19.1 (testis expressed gene 19.1)
- Ccdc178 (coiled coil domain containing 178)
- Npepps (aminopeptidase puromycin sensitive)
- Wfs1 (wolframin ER transmembrane glycoprotein)
- Dmrt1 (doublesex and mab-3 related transcription factor 1)
- Six5 (sine oculis-related homeobox 5)
- Dmrtc2 (doublesex and mab-3 related transcription factor like family C2)
- Fshb (follicle stimulating hormone beta)
- Sgms1 (sphingomyelin synthase 1)
- Cldn11 (claudin 11)
- Rfx2 (regulatory factor X, 2 (influences HLA class II expression))
- Ggnbp2 (gametogenetin binding protein 2)
- Spag16 (sperm associated antigen 16)
- Katnal2 (katanin p60 subunit A-like 2)
- Kctd13 (potassium channel tetramerisation domain containing 13)
- Egr4 (early growth response 4)
- Fbxo38 (F-box protein 38)
- Agpat3 (1-acylglycerol-3-phosphate O-acyltransferase 3)
- Bmp8b (bone morphogenetic protein 8b)
- Fancl (Fanconi anemia, complementation group L)
- Wfdc15a (WAP four-disulfide core domain 15A)
- Lgr4 (leucine-rich repeat-containing G protein-coupled receptor 4)
- Clpp (caseinolytic mitochondrial matrix peptidase proteolytic subunit)
- Clcn2 (chloride channel, voltage-sensitive 2)
- Ythdf2 (YTH N6-methyladenosine RNA binding protein 2)
- Rxrb (retinoid X receptor beta)
- Abca1 (ATP-binding cassette, sub-family A member 1)
- Klhl10 (kelch-like 10)
- Sox3 (SRY (sex determining region Y)-box 3)
- Spast (spastin)
- Ddr2 (discoidin domain receptor family, member 2)
- Bcl2l2 (BCL2-like 2)
- Hoxa10 (homeobox A10)
- Septin12 (septin 12)
- Asb17 (ankyrin repeat and SOCS box-containing 17)
- Esr1 (estrogen receptor 1 (alpha))
- Gata4 (GATA binding protein 4)
- Sox8 (SRY (sex determining region Y)-box 8)
- Xkr8 (XK related 8)
- Cetn1 (centrin 1)
- Mex3b (mex3 RNA binding family member B)
- 1700052I22Rik (RIKEN cDNA 1700052I22 gene)
- Ggnbp1 (gametogenetin binding protein 1)
- Kit (Kit proto-oncogene receptor tyrosine kinase)
- Dhh (desert hedgehog)
- H3f4 (H3.4 histone, cluster member)
- Rbp1 (retinol binding protein 1, cellular)
- Hsd17b3 (hydroxysteroid (17-beta) dehydrogenase 3)
- Stk35 (serine/threonine kinase 35)
- Nr0b1 (nuclear receptor subfamily 0, group B, member 1)
- Rhox13 (reproductive homeobox 13)
- Slc4a2 (solute carrier family 4 (anion exchanger), member 2)
- Inpp5b (inositol polyphosphate-5-phosphatase B)
- Nr1h2 (nuclear receptor subfamily 1, group H, member 2)
- Cdk4 (cyclin dependent kinase 4)
- Plekha5 (pleckstrin homology domain containing A5)
- Ptp4a2 (protein tyrosine phosphatase 4a2)
- Aspm (abnormal spindle microtubule assembly)
- Adgrg1 (adhesion G protein-coupled receptor G1)
- Serpina5 (serine (or cysteine) peptidase inhibitor, clade A, member 5)

Gene list: MP_ABNORMAL_SEMINIFEROUS_TUBULE_EPITHELIUM_MORPHOLOGY
any structural anomaly of the stratified epithelial lining of the seminiferous tubules, consisting of the developing spermatozoa and the supporting Sertoli cells, which are tall, columnar type cells that line the tubule
Exact source: MP:0011750
